# Osteosarcoma

Organism: Homo sapiens
Source: Enrichr library GeDiPNet 2023
Set type: genes associated with a disease
Resource: http://gedipnet.bicnirrh.res.in/

Genes (57):
ADAMTS17, ADAMTS6, AKT1, ATRX, BCOR, BMI1, BRD4, CCNB3, CDKN2A, CHEK2, CYP3A4, DHFR, EGFR, EIF2S1, ESRRA, EXT1, EXT2, EZH2, FOLR1, GLDC, GRM4, GSTP1, JUN, KCNH1, LMNA,
LOX, MDM2, MET, MIR106B, MIR130B, MIR302B, MIR328, MIR93, MMP2, MST1R, MTAP, MYC, NFIB, NR1I2, PHLDA2, PRDX2, RB1, RECQL4, RFC1, RGS1, RPS19, RUNX2, SIRT1, SQSTM1, TAF15,
TNFRSF11A, TOPORS, TP53, VEGFA, WRN, WT1, ZW10
